Gene list: Eye-plasma Cell
Species: Homo sapiens
Database: Enrichr library Tabula Sapiens
Set type: marker genes of a cell type
Resource: https://tabula-sapiens-portal.ds.czbiohub.org/

Genes (100):
- B2M (beta-2-microglobulin)
- CYBA (cytochrome b-245 alpha chain)
- DERL3 (derlin 3)
- EEF1A1 (eukaryotic translation elongation factor 1 alpha 1)
- EIF1 (eukaryotic translation initiation factor 1)
- FAU (FAU ubiquitin like and ribosomal protein S30 fusion)
- FOS (Fos proto-oncogene, AP-1 transcription factor subunit)
- FTL (ferritin light chain)
- H3-3B (H3.3 histone B)
- HERPUD1 (homocysteine inducible ER protein with ubiquitin like domain 1)
- HLA-B (major histocompatibility complex, class I, B)
- HSP90AA1 (heat shock protein 90 alpha family class A member 1)
- HSP90AB1 (heat shock protein 90 alpha family class B member 1)
- HSP90B1 (heat shock protein 90 beta family member 1)
- HSPA1A (heat shock protein family A (Hsp70) member 1A)
- HSPA1B (heat shock protein family A (Hsp70) member 1B)
- IGLL5 (immunoglobulin lambda like polypeptide 5)
- JCHAIN (joining chain of multimeric IgA and IgM)
- JUN (Jun proto-oncogene, AP-1 transcription factor subunit)
- JUND (JunD proto-oncogene, AP-1 transcription factor subunit)
- KLF6 (KLF transcription factor 6)
- LCN1 (lipocalin 1)
- MT-ATP6 (mitochondrially encoded ATP synthase 6)
- MT-CO1 (mitochondrially encoded cytochrome c oxidase I)
- MT-CO2 (mitochondrially encoded cytochrome c oxidase II)
- MT-CO3 (mitochondrially encoded cytochrome c oxidase III)
- MT-CYB (mitochondrially encoded cytochrome b)
- MT-ND1 (mitochondrially encoded NADH dehydrogenase 1)
- MT-ND2 (mitochondrially encoded NADH dehydrogenase 2)
- MT-ND3 (mitochondrially encoded NADH dehydrogenase 3)
- MT-ND4 (mitochondrially encoded NADH dehydrogenase 4)
- MT-ND5 (mitochondrially encoded NADH dehydrogenase 5)
- MZB1 (marginal zone B and B1 cell specific protein)
- NACA (nascent polypeptide associated complex subunit alpha)
- PTMA (prothymosin alpha)
- RPL11 (ribosomal protein L11)
- RPL12 (ribosomal protein L12)
- RPL13A (ribosomal protein L13a)
- RPL14 (ribosomal protein L14)
- RPL15 (ribosomal protein L15)
- RPL18 (ribosomal protein L18)
- RPL18A (ribosomal protein L18a)
- RPL19 (ribosomal protein L19)
- RPL21 (ribosomal protein L21)
- RPL23A (ribosomal protein L23a)
- RPL26 (ribosomal protein L26)
- RPL27A (ribosomal protein L27a)
- RPL28 (ribosomal protein L28)
- RPL29 (ribosomal protein L29)
- RPL3 (ribosomal protein L3)
- RPL30 (ribosomal protein L30)
- RPL32 (ribosomal protein L32)
- RPL34 (ribosomal protein L34)
- RPL35 (ribosomal protein L35)
- RPL35A (ribosomal protein L35a)
- RPL36 (ribosomal protein L36)
- RPL37 (ribosomal protein L37)
- RPL37A (ribosomal protein L37a)
- RPL39 (ribosomal protein L39)
- RPL41 (ribosomal protein L41)
- RPL5 (ribosomal protein L5)
- RPL6 (ribosomal protein L6)
- RPL7A (ribosomal protein L7a)
- RPL8 (ribosomal protein L8)
- RPL9 (ribosomal protein L9)
- RPLP0 (ribosomal protein lateral stalk subunit P0)
- RPLP1 (ribosomal protein lateral stalk subunit P1)
- RPLP2 (ribosomal protein lateral stalk subunit P2)
- RPS11 (ribosomal protein S11)
- RPS13 (ribosomal protein S13)
- RPS14 (ribosomal protein S14)
- RPS15 (ribosomal protein S15)
- RPS15A (ribosomal protein S15a)
- RPS16 (ribosomal protein S16)
- RPS18 (ribosomal protein S18)
- RPS19 (ribosomal protein S19)
- RPS2 (ribosomal protein S2)
- RPS21 (ribosomal protein S21)
- RPS23 (ribosomal protein S23)
- RPS24 (ribosomal protein S24)
- RPS25 (ribosomal protein S25)
- RPS27 (ribosomal protein S27)
- RPS27A (ribosomal protein S27a)
- RPS28 (ribosomal protein S28)
- RPS29 (ribosomal protein S29)
- RPS3 (ribosomal protein S3)
- RPS3A (ribosomal protein S3A)
- RPS4X (ribosomal protein S4 X-linked)
- RPS5 (ribosomal protein S5)
- RPS6 (ribosomal protein S6)
- RPS7 (ribosomal protein S7)
- RPS8 (ribosomal protein S8)
- RPS9 (ribosomal protein S9)
- SEC11C (SEC11 homolog C, signal peptidase complex subunit)
- SERF2 (small EDRK-rich factor 2)
- SSR4 (signal sequence receptor subunit 4)
- TMSB4X (thymosin beta 4 X-linked)
- TPT1 (tumor protein, translationally-controlled 1)
- TSC22D3 (TSC22 domain family member 3)
- VIM (vimentin)
